Compound: LY3009120
Species: Homo sapiens
Database: Probes & Drugs

Targets (24):
- ABL1 (ABL proto-oncogene 1, non-receptor tyrosine kinase): cellular pActivity 6.42
- ARAF (A-Raf proto-oncogene, serine/threonine kinase): inhibitor; biochemical pActivity 7.36; cellular pActivity 7.36
- BRAF (B-Raf proto-oncogene, serine/threonine kinase): inhibitor; biochemical pActivity 8.04; cellular pActivity 7.47; drug target
- CSK (C-terminal Src kinase): cellular pActivity 6.54
- EIF2AK4 (eukaryotic translation initiation factor 2 alpha kinase 4): cellular pActivity 6.35
- EPHA2 (EPH receptor A2): cellular pActivity 7.7
- EPHB4 (EPH receptor B4): cellular pActivity 7.0
- FYN (FYN proto-oncogene, Src family tyrosine kinase): cellular pActivity 7.04
- IRAK1 (interleukin 1 receptor associated kinase 1): cellular pActivity 6.41
- KDR (kinase insert domain receptor): biochemical pActivity 5.41
- KRAS (KRas proto-oncogene, GTPase): cellular pActivity 6.82
- MAP2K5 (mitogen-activated protein kinase kinase 5): cellular pActivity 6.1
- MAP3K1 (mitogen-activated protein kinase kinase kinase 1): cellular pActivity 7.01
- MAP3K20 (mitogen-activated protein kinase kinase kinase 20): cellular pActivity 7.41
- MAP4K5 (mitogen-activated protein kinase kinase kinase kinase 5): cellular pActivity 6.01
- MAPK10 (mitogen-activated protein kinase 10): cellular pActivity 6.33
- MAPK11 (mitogen-activated protein kinase 11): cellular pActivity 7.21
- MAPK12 (mitogen-activated protein kinase 12): cellular pActivity 7.21
- MAPK13 (mitogen-activated protein kinase 13): cellular pActivity 7.21
- MAPK14 (mitogen-activated protein kinase 14): cellular pActivity 7.21
- MAPK8 (mitogen-activated protein kinase 8): cellular pActivity 6.33
- MAPK9 (mitogen-activated protein kinase 9): cellular pActivity 6.33
- RAF1 (Raf-1 proto-oncogene, serine/threonine kinase): inhibitor; biochemical pActivity 7.82; cellular pActivity 7.38
- SRC (SRC proto-oncogene, non-receptor tyrosine kinase): cellular pActivity 6.51
